Kinase: STK11 (serine/threonine kinase 11)
Organism: Homo sapiens
Source: KEA3, HIPPIE library
Content: binding partners from HIPPIE

Interacting proteins (174):
ERBB2, KDM4A, LIMS1, LATS1, MAPK14, WDR48, IVD, PTEN, FGFR4, ST14, MAPRE1, YWHAH, LEF1, ALDOB, MOCS2, NAT2, TEAD2, EEF1A1, RPAP3, MAP2K3, HERC2, TNIP2, BRAF, MYC, SNRK,
PPP2CB, PIK3CA, TBC1D23, ABCB5, GLIS2, WT1, SMAD4, XPA, PRKAA2, HIF1A, AKT1, BCAS3, SNAI1, GSK3B, SIK1, PIP4K2A, USP11, CFL2, MDM2, AP2M1, GRM1, SMARCA4, ACOT8, STX17, KRAS,
MLF1, MOB4, CRY2, WDR6, TERT, GNPDA1, PRSS50, C5orf24, MARK1, STIP1, LYPD3, FAIM2, EIF2B1, ZNF189, RPS6KA3, KLK7, STK11IP, THRSP, NR4A1, MAP2K6, FBP1, CDKN2C, TDRD7, S100A14, MARK2,
STRADB, SMAD1, SMARCC1, MAPK3, CDC37, KDELR2, PTGES3, IGFBP3, PHF23, MST1, APP, THOP1, ARNT, CAB39L, EEF1A2, RHOBTB2, SERPINB5, PRKACA, MAP2K1, NF2, BAG4, MAP2K5, STRADA, CCDC136, SIRT1,
MARK4, CTSB, STK11, CYP17A1, CCND2, PARD3, CSN3, LATS2, NEMF, ARG2, FZR1, CD44, PRKAG3, MAP3K5, RASSF1, SEPTIN9, CYLC2, TRIM25, NANS, BECN1, PLD3, STK24, ARAF, EPHA2, RASA1,
TUBA1A, PRKAB1, VPS72, SOX4, TP53, SPDEF, CCNE1, YWHAG, STUB1, MT-ND2, UBE2D2, CKAP4, PDXP, PDGFRA, HSP90AA1, ETV4, ZNF510, PICALM, TUBB4A, AURKA, RPS6KB1, H2AX, TNFRSF1A, PRKAA1, FBXL14,
COPS4, HGF, CDK6, MET, FKBP5, NUAK1, CDC14B, KIF23, ATM, ANP32B, DACH1, CDK4, HSP90AB1, CDKN2B, DVL2, YWHAZ, TSG101, ERLEC1, FBP2, CAB39, KAT2A, PRKAB2, CBLC, D2HGDH
